# nuclear glucocorticoid receptor binding

Organism: Drosophila melanogaster
Source: Gene Ontology annotations
Aspect: molecular function
Evidence codes: IBA biological aspect of ancestor

Binding to a nuclear glucocorticoid receptor.

Genes annotated directly (1):
- Hr38 (Hormone receptor-like in 38): enables, IBA

Identifier: GO:0035259
Parent terms: is a nuclear receptor binding
